Organism: Mus musculus
Source: Mouse Genome Informatics, Mammalian Phenotype annotations of single-gene genotypes

Genes whose perturbation gives this phenotype (5):
- Runx2 (runt related transcription factor 2): Runx2<tm1Mjo>/Runx2<tm1Mjo> PMID:14688224
- Sostdc1 (sclerostin domain containing 1): Sostdc1<tm1Nit>/Sostdc1<tm1Nit> PMID:16179481
- Bcl11b (B cell leukemia/lymphoma 11B): Bcl11b<tm1.2Leid>/Bcl11b<tm1.2Leid> PMID:19251658
- Chuk (conserved helix-loop-helix ubiquitous kinase): Chuk<tm1Mka>/Chuk<tm1Mka> PMID:14960276
- Edar (ectodysplasin-A receptor): Edar<dl-J>/Edar<dl-J> PMID:19340299

Phenotype: abnormal enamel knot morphology
any structural anomaly of a transient cluster of cells in the central part of the dental epithelium facing the dental mesenchyme, which acts as an organizing center, providing positional information for tooth morphogenesis and regulating the growth of tooth cusps
Identifier: MP:0010864
Parent terms: is a abnormal inner dental epithelium morphology
